L-histidine transmembrane transport
Mus musculus, Gene Ontology annotations

The directed movement of L-histidine across a membrane.

Identifier: GO:0089709
Parent terms: is a aromatic amino acid transport; is a azole transmembrane transport; is a L-alpha-amino acid transmembrane transport
Child terms with annotated genes: L-histidine transmembrane export from vacuole (1); L-histidine import across plasma membrane (2)
Aspect: biological process
Evidence codes: IBA biological aspect of ancestor; IEA electronic annotation; ISO sequence orthology; ISS sequence or structural similarity

Genes annotated directly (4):
- Slc38a5 (solute carrier family 38, member 5): involved in, IBA; ISO; IEA
- Slc66a1 (solute carrier family 66 member 1): involved in, IEA; ISO
- Slc25a29 (solute carrier family 25 (mitochondrial carrier, palmitoylcarnitine transporter), member 29): involved in, ISS; IEA; ISO
- Slc38a3 (solute carrier family 38, member 3): involved in, ISO; IEA

Further genes annotated to more specific terms (2):
Slc15a4, Slc7a1
